Organism: Homo sapiens
Source: miEAA, GO Annotations indirect mature

microRNAs (11):
hsa-miR-335-5p hsa-miR-4652-3p hsa-miR-20b-3p hsa-miR-6832-5p hsa-miR-3606-3p hsa-miR-513c-3p hsa-miR-3137 hsa-miR-4732-5p hsa-miR-4743-3p hsa-miR-3686 hsa-miR-513a-3p

microRNA set: perisynaptic extracellular matrix (GO:0098966)
